Organism: Homo sapiens
Source: miEAA, KEGG mature

microRNAs (441):
hsa-let-7a-2-3p, hsa-let-7b-5p, hsa-let-7c-3p, hsa-let-7f-5p, hsa-let-7g-3p, hsa-miR-1-3p, hsa-miR-101-3p, hsa-miR-103a-3p, hsa-miR-103b, hsa-miR-106a-3p, hsa-miR-106a-5p, hsa-miR-106b-5p, hsa-miR-107, hsa-miR-1193, hsa-miR-1206, hsa-miR-1207-5p, hsa-miR-1208, hsa-miR-122-5p, hsa-miR-1224-3p, hsa-miR-1227-3p, hsa-miR-122b-3p, hsa-miR-1237-5p, hsa-miR-1245b-5p, hsa-miR-1246, hsa-miR-1250-3p,
hsa-miR-1252-5p, hsa-miR-1253, hsa-miR-125a-3p, hsa-miR-125b-5p, hsa-miR-1261, hsa-miR-1266-5p, hsa-miR-1268a, hsa-miR-1268b, hsa-miR-1275, hsa-miR-1276, hsa-miR-1277-5p, hsa-miR-1279, hsa-miR-1281, hsa-miR-1286, hsa-miR-1287-5p, hsa-miR-129-5p, hsa-miR-1290, hsa-miR-1303, hsa-miR-1304-3p, hsa-miR-1304-5p, hsa-miR-1305, hsa-miR-130a-3p, hsa-miR-130b-3p, hsa-miR-132-3p, hsa-miR-1324,
hsa-miR-136-5p, hsa-miR-142-3p, hsa-miR-142-5p, hsa-miR-143-3p, hsa-miR-1468-3p, hsa-miR-146a-5p, hsa-miR-148a-5p, hsa-miR-148b-3p, hsa-miR-150-5p, hsa-miR-15a-5p, hsa-miR-15b-5p, hsa-miR-16-5p, hsa-miR-17-5p, hsa-miR-1827, hsa-miR-185-5p, hsa-miR-186-3p, hsa-miR-1909-3p, hsa-miR-190a-3p, hsa-miR-190a-5p, hsa-miR-190b-5p, hsa-miR-1910-3p, hsa-miR-1911-5p, hsa-miR-1914-3p, hsa-miR-1915-5p, hsa-miR-193b-5p,
hsa-miR-195-5p, hsa-miR-196a-5p, hsa-miR-196b-5p, hsa-miR-1972, hsa-miR-19a-3p, hsa-miR-19a-5p, hsa-miR-19b-1-5p, hsa-miR-19b-2-5p, hsa-miR-19b-3p, hsa-miR-203b-3p, hsa-miR-206, hsa-miR-20a-5p, hsa-miR-20b-5p, hsa-miR-21-3p, hsa-miR-21-5p, hsa-miR-211-3p, hsa-miR-2116-3p, hsa-miR-212-3p, hsa-miR-212-5p, hsa-miR-214-5p, hsa-miR-218-5p, hsa-miR-219b-3p, hsa-miR-223-5p, hsa-miR-2278, hsa-miR-2392,
hsa-miR-24-3p, hsa-miR-2467-5p, hsa-miR-27b-3p, hsa-miR-29a-3p, hsa-miR-29b-3p, hsa-miR-29c-3p, hsa-miR-301a-3p, hsa-miR-301b-3p, hsa-miR-302a-3p, hsa-miR-302a-5p, hsa-miR-302b-3p, hsa-miR-302c-3p, hsa-miR-302c-5p, hsa-miR-302d-3p, hsa-miR-302e, hsa-miR-3064-3p, hsa-miR-3120-3p, hsa-miR-3123, hsa-miR-3124-3p, hsa-miR-3135b, hsa-miR-3136-5p, hsa-miR-3138, hsa-miR-3142, hsa-miR-3148, hsa-miR-3163,
hsa-miR-3167, hsa-miR-3184-5p, hsa-miR-3185, hsa-miR-3197, hsa-miR-320a-3p, hsa-miR-324-5p, hsa-miR-335-5p, hsa-miR-340-5p, hsa-miR-3613-3p, hsa-miR-3616-3p, hsa-miR-3617-5p, hsa-miR-3622a-3p, hsa-miR-3622b-3p, hsa-miR-3622b-5p, hsa-miR-3659, hsa-miR-3663-5p, hsa-miR-3665, hsa-miR-3666, hsa-miR-3680-3p, hsa-miR-3685, hsa-miR-3686, hsa-miR-369-3p, hsa-miR-3714, hsa-miR-371a-5p, hsa-miR-371b-5p,
hsa-miR-372-3p, hsa-miR-372-5p, hsa-miR-373-3p, hsa-miR-373-5p, hsa-miR-374c-5p, hsa-miR-376a-3p, hsa-miR-376b-3p, hsa-miR-378a-5p, hsa-miR-382-3p, hsa-miR-382-5p, hsa-miR-383-3p, hsa-miR-384, hsa-miR-3907, hsa-miR-3924, hsa-miR-3925-5p, hsa-miR-3928-3p, hsa-miR-3934-5p, hsa-miR-3978, hsa-miR-411-5p, hsa-miR-423-5p, hsa-miR-424-5p, hsa-miR-4253, hsa-miR-4260, hsa-miR-4270, hsa-miR-4280,
hsa-miR-4284, hsa-miR-4295, hsa-miR-4304, hsa-miR-4306, hsa-miR-4310, hsa-miR-4311, hsa-miR-432-3p, hsa-miR-4428, hsa-miR-4433a-3p, hsa-miR-4437, hsa-miR-4439, hsa-miR-4441, hsa-miR-4453, hsa-miR-4486, hsa-miR-4488, hsa-miR-4505, hsa-miR-450b-5p, hsa-miR-4514, hsa-miR-4518, hsa-miR-4520-3p, hsa-miR-4524a-5p, hsa-miR-4524b-3p, hsa-miR-4524b-5p, hsa-miR-4525, hsa-miR-4530,
hsa-miR-4533, hsa-miR-4538, hsa-miR-454-3p, hsa-miR-4635, hsa-miR-4639-5p, hsa-miR-4644, hsa-miR-4649-3p, hsa-miR-4649-5p, hsa-miR-4650-5p, hsa-miR-4659a-3p, hsa-miR-4659b-3p, hsa-miR-4662a-3p, hsa-miR-4662a-5p, hsa-miR-4665-5p, hsa-miR-4668-5p, hsa-miR-4671-3p, hsa-miR-4678, hsa-miR-4680-5p, hsa-miR-4688, hsa-miR-4692, hsa-miR-4693-3p, hsa-miR-4695-3p, hsa-miR-4695-5p, hsa-miR-4696, hsa-miR-4697-5p,
hsa-miR-4699-3p, hsa-miR-4705, hsa-miR-4709-3p, hsa-miR-4711-5p, hsa-miR-4716-3p, hsa-miR-4716-5p, hsa-miR-4722-5p, hsa-miR-4723-5p, hsa-miR-4729, hsa-miR-4733-3p, hsa-miR-4736, hsa-miR-4742-3p, hsa-miR-4757-5p, hsa-miR-4760-3p, hsa-miR-4763-3p, hsa-miR-4768-3p, hsa-miR-4770, hsa-miR-4772-3p, hsa-miR-4773, hsa-miR-4777-5p, hsa-miR-4778-5p, hsa-miR-4783-5p, hsa-miR-4795-5p, hsa-miR-4802-3p, hsa-miR-483-5p,
hsa-miR-486-3p, hsa-miR-490-5p, hsa-miR-493-3p, hsa-miR-493-5p, hsa-miR-495-5p, hsa-miR-497-5p, hsa-miR-5009-3p, hsa-miR-501-5p, hsa-miR-5010-5p, hsa-miR-5011-5p, hsa-miR-502-5p, hsa-miR-503-5p, hsa-miR-507, hsa-miR-510-5p, hsa-miR-511-3p, hsa-miR-512-3p, hsa-miR-513b-5p, hsa-miR-515-5p, hsa-miR-5187-5p, hsa-miR-518d-5p, hsa-miR-518e-5p, hsa-miR-518f-5p, hsa-miR-5192, hsa-miR-5194, hsa-miR-5197-3p,
hsa-miR-519a-5p, hsa-miR-519b-5p, hsa-miR-519c-5p, hsa-miR-519d-3p, hsa-miR-519e-5p, hsa-miR-520a-3p, hsa-miR-520b-3p, hsa-miR-520c-3p, hsa-miR-520c-5p, hsa-miR-520d-3p, hsa-miR-520e-3p, hsa-miR-520g-5p, hsa-miR-522-5p, hsa-miR-523-5p, hsa-miR-526a-5p, hsa-miR-526b-3p, hsa-miR-539-5p, hsa-miR-541-3p, hsa-miR-544b, hsa-miR-548a-3p, hsa-miR-548ag, hsa-miR-548ai, hsa-miR-548aj-5p, hsa-miR-548an, hsa-miR-548ar-3p,
hsa-miR-548aw, hsa-miR-548az-3p, hsa-miR-548ba, hsa-miR-548c-3p, hsa-miR-548e-3p, hsa-miR-548f-3p, hsa-miR-548f-5p, hsa-miR-548g-5p, hsa-miR-548x-5p, hsa-miR-550b-2-5p, hsa-miR-557, hsa-miR-5580-3p, hsa-miR-5582-3p, hsa-miR-5584-3p, hsa-miR-5587-5p, hsa-miR-5589-3p, hsa-miR-5590-3p, hsa-miR-5590-5p, hsa-miR-564, hsa-miR-5682, hsa-miR-5692a, hsa-miR-5696, hsa-miR-5698, hsa-miR-570-3p, hsa-miR-570-5p,
hsa-miR-5700, hsa-miR-574-5p, hsa-miR-5787, hsa-miR-579-3p, hsa-miR-582-5p, hsa-miR-583, hsa-miR-585-3p, hsa-miR-585-5p, hsa-miR-586, hsa-miR-589-3p, hsa-miR-595, hsa-miR-598-3p, hsa-miR-6077, hsa-miR-6079, hsa-miR-6088, hsa-miR-6124, hsa-miR-6125, hsa-miR-6128, hsa-miR-613, hsa-miR-6131, hsa-miR-616-5p, hsa-miR-619-3p, hsa-miR-625-5p, hsa-miR-629-3p, hsa-miR-634,
hsa-miR-640, hsa-miR-641, hsa-miR-646, hsa-miR-648, hsa-miR-6501-3p, hsa-miR-6505-5p, hsa-miR-6511a-5p, hsa-miR-6511b-5p, hsa-miR-6514-3p, hsa-miR-653-5p, hsa-miR-654-5p, hsa-miR-655-3p, hsa-miR-664a-3p, hsa-miR-664b-3p, hsa-miR-6721-5p, hsa-miR-6722-3p, hsa-miR-6728-5p, hsa-miR-6729-5p, hsa-miR-6734-5p, hsa-miR-6736-3p, hsa-miR-6738-5p, hsa-miR-6743-5p, hsa-miR-6744-3p, hsa-miR-6749-3p, hsa-miR-6754-5p,
hsa-miR-6760-3p, hsa-miR-6765-3p, hsa-miR-6765-5p, hsa-miR-6778-3p, hsa-miR-6787-3p, hsa-miR-6790-3p, hsa-miR-6792-5p, hsa-miR-6794-5p, hsa-miR-6795-5p, hsa-miR-6798-5p, hsa-miR-6802-3p, hsa-miR-6807-5p, hsa-miR-6808-5p, hsa-miR-6811-3p, hsa-miR-6811-5p, hsa-miR-6813-3p, hsa-miR-6821-3p, hsa-miR-6821-5p, hsa-miR-6825-5p, hsa-miR-6832-5p, hsa-miR-6838-5p, hsa-miR-6841-3p, hsa-miR-6843-3p, hsa-miR-6846-5p, hsa-miR-6847-3p,
hsa-miR-6848-3p, hsa-miR-6848-5p, hsa-miR-6853-3p, hsa-miR-6862-5p, hsa-miR-6867-5p, hsa-miR-6870-5p, hsa-miR-6871-3p, hsa-miR-6873-5p, hsa-miR-6878-3p, hsa-miR-6882-5p, hsa-miR-6887-5p, hsa-miR-6890-3p, hsa-miR-6893-5p, hsa-miR-7-5p, hsa-miR-7106-3p, hsa-miR-7106-5p, hsa-miR-7111-5p, hsa-miR-7112-3p, hsa-miR-7157-5p, hsa-miR-7158-3p, hsa-miR-7160-5p, hsa-miR-7162-3p, hsa-miR-764, hsa-miR-765, hsa-miR-766-5p,
hsa-miR-7851-3p, hsa-miR-7856-5p, hsa-miR-7977, hsa-miR-8055, hsa-miR-873-5p, hsa-miR-874-5p, hsa-miR-876-5p, hsa-miR-889-3p, hsa-miR-890, hsa-miR-891a-5p, hsa-miR-891b, hsa-miR-9-5p, hsa-miR-93-5p, hsa-miR-940, hsa-miR-943, hsa-miR-9500

microRNA set: Phototransduction
